regulation of skeletal muscle contraction by regulation of release of sequestered calcium ion
Mus musculus, Gene Ontology annotations

Any process that modulates the frequency, rate or extent of skeletal muscle contraction via the regulation of the release of sequestered calcium ion by sarcoplasmic reticulum into cytosol. The sarcoplasmic reticulum is the endoplasmic reticulum of striated muscle, specialised for the sequestration of calcium ions that are released upon receipt of a signal relayed by the T tubules from the neuromuscular junction.

Identifier: GO:0014809
Parent terms: is a regulation of release of sequestered calcium ion into cytosol by sarcoplasmic reticulum; is a regulation of skeletal muscle contraction by calcium ion signaling
Child terms with annotated genes: positive regulation of skeletal muscle contraction by regulation of release of sequestered calcium ion (1)
Aspect: biological process
Evidence codes: IBA biological aspect of ancestor; IEA electronic annotation; IMP mutant phenotype; ISO sequence orthology

Genes annotated directly (3):
- Casq1 (calsequestrin 1): acts upstream of or within, IMP PMID:17627988 | involved in, IMP PMID:22049211; IBA
- Dmd (dystrophin, muscular dystrophy): involved in, IMP PMID:19198614
- Gstm7 (glutathione S-transferase, mu 7): involved in, IEA; ISO

Further genes annotated to more specific terms (1):
- Gsto1 (glutathione S-transferase omega 1)
